Obesity
Homo sapiens, Enrichr library DisGeNET

Set type: genes associated with a disease
Resource: https://www.disgenet.org

Genes (1959):
MARCHF10, A1CF, A2M, AAAS, AACS, AAVS1, ABCA1, ABCA4, ABCB1, ABCC8, ABCG1, ABCG2, ABHD15-AS1, ABHD5, ABHD6, ABL1, ABO, ACACA, ACACB, ACAD8, ACADM, ACAN, ACAT2, ACE, ACE2,
ACHE, ACKR1, ACKR3, ACLY, ACOT11, ACP1, ACP3, ACP5, ACSL1, ACSL5, ACSM3, ACTB, ACVR1C, ADA, ADA2, ADAM11, ADAM12, ADAM17, ADAM28, ADAM33, ADAMTS13, ADARB1, ADCY3, ADCY5, ADCY9,
ADD1, ADGRV1, ADH1B, ADIPOQ, ADIPOR1, ADIPOR2, ADM, ADNP, ADORA1, ADORA2B, ADORA3, ADRA1A, ADRA2A, ADRA2B, ADRB1, ADRB2, ADRB3, ADTRP, AFF4, AGBL5, AGER, AGPAT2, AGRP, AGT, AGTR1,
AGTR2, AHI1, AHR, AHRR, AHSA1, AHSG, AIF1, AIMP2, AKAP1, AKR1B1, AKR1C2, AKR1C3, AKT1, AKT2, ALB, ALDH1A1, ALDH1L1, ALDH6A1, ALMS1, ALOX12, ALOX15, ALOX5, ALOX5AP, AMACR, AMD1,
AMY1A, AMY1B, AMY1C, AMY2A, AMY2B, ANGPT1, ANGPT2, ANGPTL2, ANGPTL4, ANGPTL6, ANGPTL8, ANKH, ANKK1, ANKRD26, ANKRD36B, ANOS1, ANPEP, ANXA1, ANXA6, AOC3, APC, APC2, APCDD1, APH1A, APLN,
APLNR, APOA1, APOA2, APOA4, APOA5, APOB, APOBEC1, APOBR, APOC1, APOC3, APOD, APOE, APOH, APOL1, APOM, APOO, APP, APPL1, APRT, AQP3, AQP7, AQP9, AR, ARG1, ARG2,
ARHGAP11A, ARHGAP24, ARHGEF18, ARHGEF5, ARID1A, ARID2, ARID4B, ARL13B, ARL2BP, ARL6, ARNT2, ARR3, ARRDC3, ARTN, ASAH1, ASAP1, ASAP2, ASCL1, ASIP, ASPA, ASPM, ATF3, ATF4, ATF6, ATG16L1,
ATG5, ATM, ATN1, ATP10A, ATP10D, ATP13A4, ATP2B1, ATP5F1A, ATP5F1E, ATP6AP2, ATP8B3, ATPAF1, ATRAID, ATRN, ATXN1, ATXN2, AVP, AVPR1A, AVPR1B, AZGP1, BAAT, BAD, BAG3, BAMBI, BAS,
BAZ1B, BBIP1, BBS1, BBS10, BBS12, BBS2, BBS4, BBS5, BBS7, BBS9, BCAT2, BCDIN3D-AS1, BCHE, BCL2, BCL2L1, BDKRB2, BDNF, BDNF-AS, BECN2, BEST1, BFAR, BGLAP, BGN, BIRC2, BIRC3,
BLK, BMAL1, BMAL2, BMPR1A, BMPR2, BMS1, BNIP3, BRAF, BRCA1, BRD2, BRF1, BRINP1, BRS3, BTF3P11, BW61, C1QL3, C1QTNF1, C1QTNF12, C1QTNF3, C1QTNF5, C1QTNF6, C1QTNF7, C20orf181, C3, C3AR1,
C5AR1, C5AR2, CA3, CA4, CA9, CACNA1S, CAD, CADM2, CALCA, CALCR, CALCRL, CALD1, CALM1, CALM2, CALM3, CALR, CAMKK2, CANT1, CAPN1, CAPN10, CAPN2, CAPN3, CAPN5, CAPNS1, CARD9,
CARTPT, CASC15, CASP1, CASP12, CASP3, CASP8, CASR, CAST, CAT, CAV1, CAV2, CAVIN1, CAVIN2, CBLL2, CBS, CCAR2, CCDC3, CCHCR1, CCK, CCKAR, CCL11, CCL19, CCL2, CCL20, CCL22,
CCL25, CCL3, CCL4, CCL5, CCL8, CCN1, CCN2, CCN3, CCN4, CCND1, CCND2, CCNG2, CCR2, CCR3, CCR5, CCR6, CCR7, CD101, CD14, CD163, CD180, CD1C, CD1D, CD24, CD28,
CD300LG, CD34, CD36, CD38, CD40, CD44, CD47, CD59, CD5L, CD68, CD69, CD81, CD82, CD83, CDH13, CDH2, CDHR1, CDK4, CDK5, CDK8, CDKAL1, CDKN1A, CDKN1B, CDKN2A, CDKN2C,
CDX2, CEACAM1, CEBPA, CEBPB, CEBPD, CEBPE, CELF4, CEP19, CEP290, CEPT1, CERKL, CERS6, CES1, CETP, CFAP410, CFAP418, CFB, CFD, CFH, CFL1, CGRRF1, CHDH, CHEK1, CHGA, CHI3L1,
CHPT1, CHRM2, CHRM3, CHRNA2, CHRNA3, CHRNA4, CHRNA5, CHRNB4, CIDEA, CIDEC, CISD1, CISD2, CISH, CLEC7A, CLIP2, CLOCK, CLRN1, CMA1, CMAS, CMKLR1, CNBP, CNGA1, CNGB1, CNNM2, CNOT7,
CNR1, CNR2, CNTF, CNTN4, COASY, COBLL1, COL1A1, COL4A1, COL6A1, COL6A3, COMT, CORT, COX10, COX4I1, COX4I2, COX7C, COX8A, CP, CPAT1, CPB2, CPE, CPNE5, CPS1, CPT1A, CPT1B,
CPT2, CRB1, CREB1, CREBBP, CREM, CRH, CRHBP, CRHR1, CRHR2, CRIP1, CRISP2, CRK, CRLS1, CROT, CRP, CRTC1, CRTC2, CRTC3, CRX, CRY2, CRYZL2P-SEC16B, CS, CSF1, CSF1R, CSF2,
CSF3, CSK, CSRP1, CSRP3, CST3, CTBP1, CTF1, CTLA4, CTNNB1, CTNNBL1, CTSC, CTSD, CTSK, CTSL, CTSS, CUL4B, CX3CL1, CX3CR1, CXADR, CXADRP1, CXCL10, CXCL13, CXCL2, CXCL5, CXCL8,
CXCR1, CXCR2, CXCR3, CXCR4, CXCR6, CYB5A, CYBA, CYBB, CYCS, CYP17A1, CYP19A1, CYP1A1, CYP1A2, CYP1B1, CYP21A2, CYP24A1, CYP26B1, CYP27B1, CYP2A6, CYP2B6, CYP2C19, CYP2C9, CYP2E1, CYP3A4, CYP4F3,
CYP7A1, DACH1, DACT1, DAG1, DAPK2, DBP, DCN, DCTN4, DCTN6, DCXR, DDAH2, DDHD2, DDI2, DDIT3, DDR1, DEAF1, DEFB1, DEGS1, DEL11P13, DEPP1, DEPTOR, DGAT1, DGAT2, DHDDS, DHRS3,
DICER1, DIO2, DLK1, DLL1, DNAJB1, DNAJB1P1, DNAJB3P, DNAJC6, DNMT1, DOCK5, DPP4, DPT, DPYD, DRD1, DRD2, DRD4, DSPP, DUSP1, DUSP6, DUSP9, EBP, ECHS1, ECT2, EDARADD, EDN1,
EDNRA, EDNRB, EEF1A1P11, EEF1A2, EEF1E1, EFNB1, EGF, EGFL6, EGFR, EGR1, EHD1, EHMT1, EIF2AK2, EIF2S3, EIF4EBP1, EIF4EBP2, ELANE, ELF3, ELN, ELOVL5, ELOVL6, ELP5, ENHO, ENO2, ENPP1,
ENPP2, ENTPD6, EP300, EPAS1, EPHB2, EPM2AIP1, EPO, ERBB2, ERCC2, ERCC4, ERFE, ERN1, ESR1, ESR2, ESRRA, ESRRG, ETFDH, ETV4, ETV5, EXT2, EYS, F11, F11R, F2, F2R,
F2RL1, F3, F5, F7, FAAH, FABP1, FABP2, FABP4, FABP5, FABP6, FABP9, FADD, FADS1, FADS2, FAIM2, FAM161A, FAM3A, FAM3B, FAM3C, FANCE, FARS2, FAS, FASN, FAT1, FCGR1A,
FCGR3A, FCGR3B, FDFT1, FDPS, FES, FETUB, FFAR1, FFAR2, FFAR3, FFAR4, FGB, FGF1, FGF19, FGF2, FGF21, FGF5, FGFR1, FGFR3, FGFR4, FGG, FLII, FLJ33534, FLNA, FLT1, FLT3,
FMO3, FN1, FNDC5, FOS, FOSB, FOXC2, FOXE1, FOXM1, FOXO1, FOXO3, FOXO4, FOXO6, FOXP3, FPGT-TNNI3K, FPR1, FSCN2, FSHMD1A, FSHR, FSTL3, FTL, FTO, FYN, FZD4, G0S2, G6PC2,
G6PD, GABPA, GABRA2, GABRA3, GABRA6, GAD1, GAD2, GAL, GALNT2, GALP, GALR1, GAPDH, GARIN1B, GAS6, GAS7, GATA4, GBE1, GC, GCG, GCGR, GCK, GCKR, GCLC, GDF15, GDF3,
GEM, GFPT1, GFRAL, GH1, GH2, GHR, GHRH, GHRL, GHRLOS, GHS, GHSR, GIP, GIPR, GJA1, GJA4, GJA5, GJC1, GK, GLB1, GLDC, GLO1, GLP1R, GLRX, GLUL, GNAQ,
GNAS, GNAT2, GNAT3, GNB3, GNE, GNPDA2, GNRHR, GORASP2, GOT2, GPAM, GPAT3, GPBAR1, GPC4, GPD1, GPER1, GPIHBP1, GPNMB, GPR119, GPR12, GPR151, GPR162, GPR166P, GPR39, GPR42, GPR50,
GPR55, GPR83, GPRC5B, GPRC6A, GPS2, GPT, GPX1, GPX3, GRAP2, GRIN1, GRK2, GRK4, GRN, GSR, GSTA3, GSTA4, GSTK1, GSTM1, GSTP1, GSTT1, GTF2H1, GTF2I, GTF2IRD1, GTF3A, GUCA1B,
GUCY2C, GYS1, H19, H2AX, H3P12, H6PD, HADH, HAL, HAMP, HAS2, HAVCR1, HCRT, HDAC4, HDAC5, HELZ2, HERC2, HES1, HFE, HGF, HGSNAT, HHEX, HHIP, HIF1A, HIF3A, HK1,
HK2, HLA-C, HLA-DRB1, HLA-DRB3, HMG20A, HMGA2, HMGB1, HMGB2, HMGCR, HMGCS1, HMOX1, HNF1A, HNF1B, HNF4A, HNRNPH1, HOOK2, HOPX, HOXB-AS3, HOXB3, HOXB5, HOXC10, HOXC9, HP, HPGDS, HPSE,
HPT, HRAS, HRH3, HS6ST3, HSD11B1, HSD11B2, HSD17B1, HSF1, HSP90B2P, HSPA14, HSPA1A, HSPA1B, HSPA2, HSPA5, HSPB1, HSPD1, HSPG2, HTR1B, HTR1D, HTR2A, HTR2B, HTR2C, HTR3A, HYOU1, IAPP,
IARS1, ICAM1, IDE, IDH3B, IDO1, IFI27, IFI30, IFNA1, IFNA13, IFNB1, IFNG, IFNL3, IFT140, IFT172, IFT27, IFT74, IGF1, IGF1R, IGF2, IGF2BP2, IGFBP1, IGFBP2, IGFBP3, IGFBP7, IGHD1-14,
IKBKE, IL10, IL10RA, IL15, IL15RA, IL17A, IL17D, IL18, IL1A, IL1B, IL1R1, IL1RAP, IL1RN, IL2, IL22, IL23A, IL27, IL2RA, IL2RG, IL31RA, IL34, IL37, IL4, IL6, IL6R,
IL6ST, IL7R, IMPDH1, IMPG2, INPP5D, INPP5E, INPPL1, INS, INSIG1, INSIG2, INSR, IQSEC2, IRAK3, IRF3, IRF5, IRS1, IRS2, IRX3, IRX5, ISL1, ISYNA1, ITCH, ITGAD, ITGAX, ITGB2,
ITIH5, ITLN1, ITPR2, JAK2, JAK3, JPH3, JUN, JUNB, JUND, KAT2B, KAT5, KCNA3, KCNJ11, KCNJ18, KCNMA1, KCNQ1, KCTD15, KDM3A, KHDRBS1, KIF7, KIR2DS1, KIR3DL1, KIR3DL2, KISS1R, KIT,
KITLG, KIZ, KL, KLB, KLF15, KLF2, KLF4, KLF7, KLHL7, KLK1, KLRC4-KLRK1, KLRF1, KLRK1, KMT2A, KNG1, KRAS, KRIT1, KRT16, KRT18, KRT20, KRT7, KSR2, LACTB, LAMA1, LAMTOR1,
LARP1BP2, LARP6, LBP, LCAT, LCE1C, LCN2, LCOR, LCT, LDLR, LECT2, LEP, LEPR, LEPROT, LETM1, LGALS16, LGALS3, LGR4, LGR5, LGR6, LHB, LHCGR, LHFPL3, LILRB1, LIMK1, LIN28A,
LINC-ADAIN, LINC01122, LINC01194, LINC02055, LINC02210-CRHR1, LINC02465, LINGO2, LIPA, LIPC, LIPE, LIPG, LMNA, LMO3, LMO4, LNPEP, LOC102723407, LOC102724560, LOC110806262, LOX, LPA, LPAL2, LPAR2, LPAR3, LPGAT1, LPIN1,
LPIN2, LPL, LRAT, LRP1, LRP2, LRP5, LRPPRC, LRRN1, LRRN4, LTA, LTBR, LY6K, LYPLAL1, LYRM1, LZTFL1, MAF, MAF1, MAFK, MAGED1, MAGEL2, MAK, MAL, MALRD1, MAOA, MAP1LC3B,
MAP2K3, MAP2K4, MAP2K5, MAP2K6, MAP3K3, MAP3K5, MAP3K8, MAP6, MAPK1, MAPK14, MAPK3, MAPK8, MAPK9, MAS1, MATK, MBD2, MBL2, MBOAT4, MC1R, MC3R, MC4R, MC5R, MCAT, MCHR1, MCHR2,
MCHR2-AS1, MCL1, MCTP2, MCTS1, ME1, MED13, MEG3, MEGF8, MERTK, MEST, METRNL, MFAP1, MFAP2, MFAP5, MFN2, MGAT1, MGAT2, MGAT3, MGAT4A, MGLL, MIF, MIF-AS1, MIOX, MIR106B, MIR107,
MIR122, MIR125A, MIR130A, MIR130B, MIR141, MIR143, MIR146A, MIR146B, MIR148A, MIR150, MIR155, MIR15B, MIR181D, MIR184, MIR192, MIR200A, MIR200B, MIR21, MIR221, MIR27A, MIR30C1, MIR30C2, MIR30E, MIR335, MIR33A,
MIR342, MIR34A, MIR370, MIR378A, MIR379, MIR429, MIR448, MIR503, MIR519D, MIR522, MIR758, MIR802, MKKS, MKRN3, MKRN3-AS1, MKS1, MLH1, MLX, MLXIPL, MLYCD, MME, MMP1, MMP14, MMP15, MMP19,
MMP2, MMP3, MMP9, MMRN1, MMUT, MOG, MOGAT2, MOGAT3, MOK, MPO, MRAP2, MRGPRX1, MRGPRX3, MRGPRX4, MRPL33, MRPS30, MRXS7, MS4A1, MSC, MSH2, MSMO1, MSRA, MSTN, MT-ATP6, MT-CO2,
MT-CO3, MT-CYB, MT-ND1, MT2A, MTA1, MTCH2, MTG1, MTHFD1, MTHFR, MTIF3, MTMR9, MTNR1B, MTOR, MTPAP, MTRR, MTTP, MUL1, MYC, MYCBP, MYCL, MYD88, MYDGF, MYF5, MYLIP, MYOD1,
MYOG, MYT1L, MZB1, NAMPT, NAP1L5, NAPG, NAT2, NBEA, NBR1, NCAM2, NCF1, NCF2, NCK1, NCOA1, NCOR2, NDN, NDRG4, NDUFAB1, NEDD4L, NEFH, NEGR1, NEIL1, NEK2, NEUROD1, NFATC2,
NFATC4, NFE2L1, NFE2L2, NFKB1, NGF, NHLH2, NISCH, NLRP3, NMB, NMU, NMUR2, NNAT, NNMT, NOC2L, NOCT, NOG, NOS1, NOS2, NOS3, NPAP1, NPC1, NPC1L1, NPFFR2, NPHP1, NPPA,
NPPB, NPR1, NPR3, NPY, NPY1R, NPY2R, NPY4R, NPY5R, NQO1, NR0B1, NR0B2, NR1H2, NR1H3, NR1H4, NR1I2, NR1I3, NR2E3, NR3C1, NR3C2, NR4A1, NR4A2, NR4A3, NR5A1, NR5A2, NRF1,
NRG4, NRL, NRXN3, NSD1, NT5C2, NTRK2, NTS, NUBP1, NUCB2, NUDT3, NUFIP1, NUP62, NUPR1, OAT, OFD1, OGA, OGG1, OIP5, OLR1, OMG, OPRD1, OPRM1, ORM1, OSBPL11, OSBPL1A,
OSCP1, OSM, OTC, OXCT1, OXER1, OXT, OXTR, PACS1, PAPOLA, PAQR3, PARP1, PARP2, PASK, PAX5, PAX6, PCARE, PCDH9, PCK1, PCK2, PCSK1, PCSK1N, PCSK2, PCSK7, PCSK9, PDAP1,
PDC, PDE11A, PDE3B, PDE4A, PDE4D, PDE6A, PDE6B, PDE6G, PDE8B, PDGFRL, PDIK1L, PDK1, PDK2, PDK4, PDSS1, PDX1, PDXK, PECAM1, PEG3, PELI1, PEMT, PER1, PER2, PER3, PFKFB3,
PFKP, PGC, PGR, PGR-AS1, PHB1, PHF2, PHF6, PHLPP1, PHPT1, PIAS1, PIAS3, PID1, PIK3CA, PIK3CB, PIK3CD, PIK3CG, PIK3R1, PIN1, PINK1, PIWIL4, PKD1, PKM, PLA2G1B, PLA2G2D, PLA2G2E,
PLA2G4A, PLA2G5, PLAGL1, PLB1, PLD1, PLEK, PLG, PLIN1, PLIN2, PLIN3, PLIN4, PLIN5, PLK1, PLSCR3, PLTP, PMCH, PMM2, PNLIP, PNPLA1, PNPLA2, PNPLA3, PNPLA4, PNPLA6, POC5, POLDIP2,
POLG, POMC, POMGNT1, PON1, PON2, PON3, POTEF, POU2F1, POU3F2, POU5F1, PPARA, PPARD, PPARG, PPARGC1A, PPARGC1B, PPIA, PPIG, PPM1K, PPM1L, PPP1R3B, PPP2R2A, PPP2R5C, PPY, PRCD, PRCP,
PRDM16, PRDX3, PRG4, PRH2, PRKAA1, PRKAA2, PRKAB1, PRKAR1A, PRKAR2B, PRKCB, PRKCD, PRKCH, PRKCI, PRKCZ, PRKG1, PRKN, PRL, PRLH, PRLHR, PRMT6, PRMT7, PROCR, PROK2, PROM1, PROX1,
PRPF3, PRPF31, PRPF4, PRPF6, PRPF8, PRPH2, PRRC2A, PRRX1, PRSS55, PSD3, PSEN1, PSMB6, PSMD8, PSMD9, PTEN, PTER, PTGDS, PTGES2, PTGS2, PTH, PTPN1, PTPN11, PTPRF, PTPRU, PTX3,
PWAR1, PWRN1, PYCARD, PYY, PYY3, QPCTL, QRFP, QRSL1, RAB18, RAB21, RAB23, RABEP2, RABGEF1, RAG1, RAG2, RAI1, RAMP2, RAP1A, RAPGEF3, RARRES2, RBFOX1, RBM45, RBM8A, RBMS1, RBMX,
RBP3, RBP4, RDH12, REEP6, REG1A, REG3A, REM1, REN, RENBP, RETN, RETSAT, RFC2, RGR, RGS2, RGS6, RHO, RHOA, RIT2, RLBP1, RMC1, RMST, RNASE2, RNASEL, RNF19A, RNU1-1,
RNU6-392P, ROBO1, ROCK1, ROM1, ROPN1L, RORC, ROS1, RP1, RP2, RP9, RPE65, RPGR, RPGRIP1L, RPL29, RPL7P9, RPS14, RPS6KA3, RPS6KB1, RPTOR, RRP1B, RSRC1, RXFP3, RXRA, S100A12, S100A8,
S100A9, SAA1, SAA3P, SAA@, SAG, SAGE1, SAT1, SCAP, SCAPER, SCARB1, SCD, SCG3, SCLY, SCN10A, SCNN1A, SDC1, SDC2, SDC3, SDCCAG8, SDS, SEC16B, SELE, SELENBP1, SELENOS, SELP,
SELPLG, SEMA4A, SEMA6A, SENP2, SERF1A, SERF1B, SERPINA1, SERPINA12, SERPINA4, SERPINA6, SERPINB2, SERPINE1, SERPINF1, SETD2, SFPQ, SFRP1, SFRP4, SFRP5, SFTPA1, SFTPB, SGCE, SGIP1, SGK1, SGMS2, SGSM2,
SGSM3, SH2B1, SH3BP4, SHBG, SHC1, SHOX, SIGLEC7, SIK2, SIK3, SIM1, SIN3A, SIRT1, SIRT2, SIRT3, SIRT4, SIRT6, SIRT7, SKAP1-AS2, SLC10A2, SLC12A3, SLC12A9, SLC13A5, SLC16A1, SLC16A7, SLC17A5,
SLC22A1, SLC22A12, SLC22A2, SLC22A3, SLC23A1, SLC23A2, SLC25A10, SLC25A14, SLC25A3, SLC27A1, SLC27A2, SLC27A4, SLC27A6, SLC2A1, SLC2A2, SLC2A4, SLC30A8, SLC33A1, SLC35B4, SLC35D3, SLC35G1, SLC37A2, SLC51B, SLC5A1, SLC6A12,
SLC6A14, SLC6A15, SLC6A2, SLC6A3, SLC6A4, SLC6A8, SLC7A14, SLC8A1, SLC9A3, SLC9A6, SLCO6A1, SLIT2, SLN, SMAD2, SMAD3, SMARCA2, SMPD1, SMUG1, SNAI1, SNAI2, SNAP25, SNAP29, SNCAIP, SNCG, SNED1,
SNHG14, SNORD115-1, SNORD116-1, SNORD116@, SNRNP200, SNRNP70, SNRPN, SNURF, SOAT1, SOCS1, SOCS3, SOCS7, SOD1, SOD2, SORBS1, SORBS3, SORCS1, SORL1, SORT1, SOX2, SOX3, SOX6, SPAG8, SPARC, SPATA7,
SPG11, SPG7, SPHK1, SPINK1, SPP1, SPRR2A, SPRY1, SPZ1, SQSTM1, SRD5A1, SREBF1, SREBF2, SRY, SST, SSTR4, ST13, ST18, STAT1, STAT3, STAT4, STAT5A, STAT5B, STEAP1, STEAP4, STING1,
STK11, STK33, STS, STX1A, STXBP3, SUCLA2, SUCLG2, SUCNR1, SUGP1, SULF2, SULT1E1, SUMO4, SYPL2, SYT4, SYVN1, TAC1, TADA2A, TAL1, TANK, TAOK3, TARDBP, TAS1R2, TAS2R12P, TAS2R14, TAS2R38,
TBC1D1, TBCE, TBK1, TBL1X, TBL1XR1, TBL1Y, TBL2, TBX1, TBX15, TBX3, TCERG1L, TCF19, TCF7, TCF7L2, TCN2, TEF, TERC, TERF2IP, TF, TFAM, TFAP2B, TFEB, TFF3, TFRC, TGFA,
TGFB1, TGFB3, TH, THBD, THBS1, THEM4, THEMIS, THRA, THRAP3, THRSP, THSD7A, THY1, TICAM2, TIMELESS, TIMM44, TIMP1, TIMP3, TLE3, TLR10, TLR2, TLR3, TLR4, TLR5, TLR7, TLR9,
TM6SF2, TMED7, TMED7-TICAM2, TMEM11, TMEM160, TMEM18, TMPRSS15, TMPRSS2, TNC, TNF, TNFRSF11A, TNFRSF11B, TNFRSF12A, TNFRSF1A, TNFRSF1B, TNFRSF25, TNFRSF4, TNFSF12, TNFSF12-TNFSF13, TNFSF13B, TNFSF14, TNKS, TNMD, TNNI3K, TOPORS,
TP53, TP63, TP73, TPD52, TPH1, TPH2, TPI1, TPPP2, TRA2B, TRAM1, TRAPPC9, TREM1, TRH, TRIB1, TRIB3, TRIM13, TRIM24, TRIM28, TRIM3, TRIM32, TRIM66, TRPM5, TRPM8, TRPV1, TRPV4,
TSC1, TSC22D3, TSHR, TSLP, TSPAN8, TSPO, TSPYL5, TTC28, TTC28-AS1, TTC8, TUB, TUFM, TULP1, TUSC2, TWIST1, TXN, TXNRD1, TXNRD2, TYK2, UBASH3A, UBE2I, UBE3A, UBE4B, UBL5, UCN,
UCN3, UCP1, UCP2, UCP3, UGT1A, UGT1A1, UGT1A10, UGT1A3, UGT1A4, UGT1A5, UGT1A6, UGT1A7, UGT1A8, UGT1A9, UNC5C, UOX, UQCRC2, UROD, USF1, USH2A, UTS2, UTS2R, VASH1, VCAM1, VDR,
VEGFA, VGF, VIM, VIP, VLDLR, VN1R17P, VPS13B, VPS13C, VPS35, VPS51, VTI1A, VTI1B, VWF, WAGRO, WAS, WASF1, WASF3, WDPCP, WDR26, WDTC1, WFS1, WIPF1, WNK4, WNT1, WNT10B,
WNT3A, WNT4, WNT5A, WNT5B, WRN, WT1, WWOX, XBP1, XDH, XPR1, XRCC1, XYLT2, YWHAZ, YY1, ZBED1, ZBTB16, ZBTB7B, ZBTB7C, ZDHHC15, ZFHX3, ZFP36, ZFP69, ZFPM2, ZFR2, ZGLP1,
ZNF169, ZNF197, ZNF318, ZNF385B, ZNF408, ZNF513, ZNF654, ZNRD2, ZZZ3
